regulation of circadian sleep/wake cycle, sleep
Canis lupus familiaris, Gene Ontology annotations

Any process that modulates the frequency, rate or extent of sleep; a readily reversible state of reduced awareness and metabolic activity that occurs periodically in many animals.

Identifier: GO:0045187
Synonyms: regulation of sleep
Parent terms: is a regulation of circadian sleep/wake cycle
Regulates: regulates circadian sleep/wake cycle, sleep
Child terms with annotated genes: regulation of circadian sleep/wake cycle, REM sleep (1); negative regulation of circadian sleep/wake cycle, sleep (1); regulation of circadian sleep/wake cycle, non-REM sleep (1); positive regulation of circadian sleep/wake cycle, sleep (1)
Aspect: biological process
Evidence codes: IBA biological aspect of ancestor; IEA electronic annotation; ISS sequence or structural similarity

Genes annotated directly (4):
- ADA (adenosine deaminase): involved in, IBA
- ADRB1 (adrenoceptor beta 1): involved in, ISS
- PER3 (period circadian regulator 3): involved in, IEA
- PTGDS (prostaglandin D2 synthase): involved in, IEA; ISS

Further genes annotated to more specific terms (1):
GHRL
